Organism: Homo sapiens
Source: miEAA, MNDR precursor

microRNAs (545):
hsa-mir-873, hsa-mir-1233-2, hsa-mir-199a-2, hsa-mir-1228, hsa-mir-519b, hsa-let-7g, hsa-mir-548b, hsa-mir-548a-3, hsa-mir-520b, hsa-mir-103b-1, hsa-mir-20b, hsa-mir-133a-2, hsa-mir-526b, hsa-mir-1296, hsa-mir-3130-2, hsa-mir-497, hsa-mir-200a, hsa-mir-10a, hsa-mir-483, hsa-mir-22, hsa-mir-103a-1, hsa-mir-181b-1, hsa-mir-520e, hsa-mir-10b, hsa-mir-320b-1,
hsa-mir-211, hsa-mir-326, hsa-mir-575, hsa-mir-518b, hsa-mir-603, hsa-mir-1827, hsa-mir-4257, hsa-mir-616, hsa-mir-517a, hsa-mir-3151, hsa-mir-377, hsa-mir-92a-2, hsa-mir-1180, hsa-mir-30b, hsa-mir-191, hsa-mir-324, hsa-mir-378i, hsa-mir-765, hsa-mir-409, hsa-mir-382, hsa-mir-718, hsa-mir-1322, hsa-mir-301b, hsa-mir-527, hsa-mir-204,
hsa-mir-614, hsa-mir-3196, hsa-mir-323b, hsa-mir-655, hsa-mir-1271, hsa-mir-9-1, hsa-mir-600, hsa-mir-516b-2, hsa-mir-3163, hsa-mir-133a-1, hsa-mir-19a, hsa-mir-365b, hsa-mir-99a, hsa-mir-513a-2, hsa-mir-32, hsa-mir-1290, hsa-mir-522, hsa-mir-210, hsa-mir-938, hsa-mir-130a, hsa-mir-944, hsa-mir-564, hsa-mir-147a, hsa-mir-103a-2, hsa-mir-3186,
hsa-mir-489, hsa-mir-450a-2, hsa-mir-662, hsa-mir-18a, hsa-let-7b, hsa-mir-711, hsa-mir-922, hsa-mir-526a-2, hsa-mir-1302-5, hsa-mir-508, hsa-mir-492, hsa-mir-650, hsa-mir-633, hsa-mir-663b, hsa-mir-215, hsa-mir-181c, hsa-mir-500b, hsa-mir-202, hsa-mir-3179-3, hsa-mir-320d-2, hsa-mir-663a, hsa-mir-513a-1, hsa-mir-103b-2, hsa-mir-34b, hsa-mir-302f,
hsa-mir-18b, hsa-mir-199a-1, hsa-mir-29a, hsa-mir-320c-2, hsa-mir-365a, hsa-mir-637, hsa-mir-589, hsa-mir-370, hsa-mir-2355, hsa-mir-520a, hsa-mir-183, hsa-mir-21, hsa-mir-488, hsa-mir-181a-2, hsa-mir-138-1, hsa-mir-641, hsa-mir-660, hsa-mir-195, hsa-mir-449c, hsa-mir-450a-1, hsa-mir-422a, hsa-mir-524, hsa-mir-193a, hsa-mir-129-1, hsa-mir-630,
hsa-mir-661, hsa-mir-647, hsa-mir-27a, hsa-mir-325, hsa-mir-550a-3, hsa-mir-509-1, hsa-mir-518a-1, hsa-mir-766, hsa-mir-378d-2, hsa-let-7i, hsa-mir-1247, hsa-mir-376a-2, hsa-mir-1202, hsa-mir-552, hsa-mir-542, hsa-mir-378d-1, hsa-mir-1227, hsa-mir-299, hsa-mir-3179-2, hsa-mir-1302-4, hsa-mir-196a-2, hsa-mir-376b, hsa-mir-628, hsa-mir-194-1, hsa-mir-668,
hsa-mir-1285-2, hsa-mir-302d, hsa-mir-544b, hsa-mir-376a-1, hsa-mir-101-2, hsa-mir-23a, hsa-mir-1231, hsa-mir-142, hsa-mir-610, hsa-mir-518c, hsa-mir-338, hsa-mir-494, hsa-mir-92b, hsa-mir-485, hsa-mir-675, hsa-mir-302e, hsa-mir-1285-1, hsa-mir-933, hsa-mir-516b-1, hsa-mir-188, hsa-mir-593, hsa-mir-1469, hsa-mir-106b, hsa-mir-487a, hsa-mir-503,
hsa-mir-3148, hsa-mir-519c, hsa-mir-659, hsa-mir-34c, hsa-mir-941-3, hsa-mir-451b, hsa-mir-582, hsa-mir-1229, hsa-mir-1303, hsa-mir-125b-2, hsa-mir-1273c, hsa-mir-571, hsa-mir-572, hsa-mir-1293, hsa-mir-105-1, hsa-mir-302a, hsa-mir-1302-1, hsa-mir-154, hsa-mir-200b, hsa-mir-30c-1, hsa-mir-548d-1, hsa-mir-152, hsa-mir-384, hsa-mir-95, hsa-mir-515-2,
hsa-mir-1915, hsa-mir-218-2, hsa-mir-337, hsa-mir-361, hsa-mir-378e, hsa-let-7a-1, hsa-mir-362, hsa-mir-7-2, hsa-mir-519e, hsa-mir-375, hsa-mir-153-1, hsa-mir-518a-2, hsa-mir-550a-1, hsa-mir-136, hsa-mir-218-1, hsa-mir-504, hsa-let-7a-3, hsa-mir-141, hsa-mir-1183, hsa-mir-769, hsa-mir-551a, hsa-mir-550a-2, hsa-mir-450b, hsa-mir-151b, hsa-mir-125b-1,
hsa-mir-223, hsa-mir-134, hsa-mir-509-3, hsa-mir-30a, hsa-mir-617, hsa-mir-16-1, hsa-mir-369, hsa-mir-514a-1, hsa-mir-216a, hsa-mir-758, hsa-mir-107, hsa-mir-521-1, hsa-mir-760, hsa-mir-449b, hsa-let-7f-1, hsa-mir-502, hsa-mir-320c-1, hsa-mir-520g, hsa-mir-340, hsa-mir-371a, hsa-mir-15b, hsa-mir-214, hsa-mir-92a-1, hsa-mir-941-1, hsa-mir-452,
hsa-mir-1323, hsa-mir-106a, hsa-mir-942, hsa-mir-567, hsa-mir-329-2, hsa-mir-378a, hsa-mir-222, hsa-mir-93, hsa-mir-1258, hsa-mir-429, hsa-mir-1302-7, hsa-mir-615, hsa-mir-885, hsa-mir-100, hsa-mir-448, hsa-mir-432, hsa-mir-185, hsa-mir-1302-2, hsa-mir-505, hsa-mir-569, hsa-mir-33b, hsa-mir-208b, hsa-mir-654, hsa-mir-126, hsa-mir-31,
hsa-mir-3179-1, hsa-mir-605, hsa-mir-1245a, hsa-mir-147b, hsa-mir-200c, hsa-mir-636, hsa-mir-190a, hsa-mir-374a, hsa-mir-1256, hsa-let-7e, hsa-mir-212, hsa-mir-17, hsa-mir-130b, hsa-mir-1-1, hsa-mir-625, hsa-mir-143, hsa-mir-329-1, hsa-mir-345, hsa-mir-520h, hsa-mir-26b, hsa-mir-190b, hsa-mir-150, hsa-mir-199b, hsa-mir-224, hsa-mir-550b-1,
hsa-mir-373, hsa-mir-648, hsa-mir-1302-3, hsa-mir-642a, hsa-mir-646, hsa-let-7a-2, hsa-mir-301a, hsa-mir-194-2, hsa-mir-3130-1, hsa-mir-513c, hsa-mir-592, hsa-mir-1275, hsa-mir-145, hsa-mir-583, hsa-mir-525, hsa-mir-24-1, hsa-mir-26a-1, hsa-mir-1305, hsa-mir-363, hsa-mir-512-2, hsa-mir-1297, hsa-mir-1236, hsa-mir-514a-2, hsa-mir-433, hsa-mir-221,
hsa-mir-1234, hsa-mir-520c, hsa-mir-1302-6, hsa-mir-105-2, hsa-mir-132, hsa-mir-495, hsa-mir-367, hsa-mir-652, hsa-mir-186, hsa-mir-196a-1, hsa-mir-138-2, hsa-mir-584, hsa-mir-523, hsa-mir-29c, hsa-mir-574, hsa-mir-342, hsa-mir-30e, hsa-mir-7-1, hsa-mir-518f, hsa-mir-346, hsa-mir-493, hsa-mir-181b-2, hsa-mir-23b, hsa-mir-181a-1, hsa-mir-298,
hsa-mir-148a, hsa-mir-548a-1, hsa-mir-519d, hsa-mir-1224, hsa-mir-139, hsa-mir-146a, hsa-mir-144, hsa-mir-1301, hsa-mir-9-2, hsa-mir-612, hsa-mir-431, hsa-mir-149, hsa-mir-96, hsa-mir-561, hsa-mir-374b, hsa-mir-330, hsa-mir-520d, hsa-mir-658, hsa-mir-642b, hsa-mir-624, hsa-let-7f-2, hsa-mir-146b, hsa-mir-1286, hsa-mir-197, hsa-mir-454,
hsa-mir-514a-3, hsa-mir-550b-2, hsa-mir-320e, hsa-mir-507, hsa-mir-1179, hsa-mir-519a-2, hsa-mir-297, hsa-mir-1246, hsa-mir-517c, hsa-mir-2110, hsa-mir-1260a, hsa-mir-300, hsa-mir-1287, hsa-mir-548a-2, hsa-mir-601, hsa-mir-591, hsa-mir-596, hsa-mir-509-2, hsa-mir-499a, hsa-mir-135b, hsa-mir-383, hsa-mir-935, hsa-mir-124-3, hsa-mir-451a, hsa-mir-28,
hsa-mir-595, hsa-mir-421, hsa-mir-125a, hsa-mir-25, hsa-mir-511, hsa-mir-513b, hsa-mir-1302-8, hsa-mir-198, hsa-mir-15a, hsa-mir-599, hsa-mir-26a-2, hsa-mir-1471, hsa-mir-372, hsa-mir-744, hsa-mir-425, hsa-mir-148b, hsa-mir-490, hsa-mir-1249, hsa-mir-129-2, hsa-mir-1245b, hsa-mir-128-2, hsa-mir-449a, hsa-mir-30c-2, hsa-mir-629, hsa-mir-328,
hsa-mir-548d-2, hsa-mir-621, hsa-mir-378h, hsa-mir-671, hsa-mir-208a, hsa-mir-411, hsa-mir-590, hsa-mir-187, hsa-mir-378b, hsa-mir-1299, hsa-mir-515-1, hsa-mir-378g, hsa-mir-320d-1, hsa-mir-196b, hsa-mir-532, hsa-mir-570, hsa-mir-548c, hsa-mir-378c, hsa-mir-526a-1, hsa-mir-19b-2, hsa-mir-101-1, hsa-mir-487b, hsa-mir-30d, hsa-mir-153-2, hsa-mir-124-1,
hsa-mir-520f, hsa-mir-19b-1, hsa-mir-1266, hsa-mir-640, hsa-mir-608, hsa-mir-29b-1, hsa-mir-635, hsa-mir-1233-1, hsa-mir-182, hsa-mir-423, hsa-mir-557, hsa-mir-410, hsa-mir-331, hsa-mir-638, hsa-mir-27b, hsa-mir-1181, hsa-mir-516a-1, hsa-mir-339, hsa-mir-499b, hsa-mir-544a, hsa-mir-140, hsa-mir-98, hsa-mir-181d, hsa-mir-708, hsa-mir-619,
hsa-mir-193b, hsa-mir-657, hsa-mir-320b-2, hsa-mir-133b, hsa-mir-516a-2, hsa-mir-518e, hsa-mir-296, hsa-mir-512-1, hsa-mir-627, hsa-mir-302c, hsa-mir-20a, hsa-mir-498, hsa-mir-424, hsa-mir-577, hsa-mir-29b-2, hsa-mir-602, hsa-mir-192, hsa-let-7c, hsa-mir-24-2, hsa-mir-3940, hsa-mir-33a, hsa-mir-622, hsa-mir-320a, hsa-mir-302b, hsa-mir-2861,
hsa-mir-9-3, hsa-mir-217, hsa-mir-216b, hsa-mir-500a, hsa-mir-184, hsa-mir-381, hsa-mir-122, hsa-mir-1909, hsa-mir-598, hsa-mir-506, hsa-mir-484, hsa-mir-335, hsa-mir-99b, hsa-mir-455, hsa-let-7d, hsa-mir-323a, hsa-mir-16-2, hsa-mir-4306, hsa-mir-7-3, hsa-mir-155, hsa-mir-519a-1, hsa-mir-521-2, hsa-mir-151a, hsa-mir-379, hsa-mir-539,
hsa-mir-1-2, hsa-mir-874, hsa-mir-501, hsa-mir-124-2, hsa-mir-491, hsa-mir-611, hsa-mir-767, hsa-mir-632, hsa-mir-1207, hsa-mir-135a-2, hsa-mir-205, hsa-mir-34a, hsa-mir-376c, hsa-mir-135a-1, hsa-mir-128-1, hsa-mir-127, hsa-mir-378f, hsa-mir-941-4, hsa-mir-510, hsa-mir-545

microRNA set: Nervous system disease
